# early endosome to late endosome transport (GO:0045022)

Organism: Danio rerio
Source: FishEnrichr library GO Biological Process GeneRIF Predicted zscore
Set type: genes predicted for the term from their co-expression with genes already linked to it

Genes (80):
- abcc5 (ATP binding cassette subfamily C member 5)
- apc (APC regulator of WNT signaling pathway)
- appa (amyloid beta precursor protein a)
- appb (amyloid beta precursor protein b)
- arnt2 (aryl hydrocarbon receptor nuclear translocator 2)
- asic1a (acid sensing ion channel subunit 1a)
- atp6v0cb (ATPase H+ transporting V0 subunit cb)
- atp6v1aa (ATPase H+ transporting V1 subunit Aa)
- atp6v1b2b (ATPase H+ transporting V1 subunit B2b)
- atp6v1h (ATPase H+ transporting V1 subunit H)
- c1qtnf4 (C1q and TNF related 4)
- cacna1ab (calcium voltage-gated channel subunit alpha1 Ab)
- cacng2a (calcium voltage-gated channel auxiliary subunit gamma 2a)
- ccdc136b (coiled-coil domain containing 136b)
- cdk5r1b (cyclin dependent kinase 5, regulatory subunit 1b (p35))
- cdx1a (caudal type homeobox 1a)
- celf2 (cugbp, Elav-like family member 2)
- chd5 (chromodomain helicase DNA binding protein 5)
- clstn1 (calsyntenin 1)
- cntn1b (contactin 1b)
- cplx2a (complexin 2a)
- crhb (corticotropin releasing hormone b)
- ctnnb1 (catenin beta 1)
- diras1a (DIRAS family GTPase 1a)
- dkk3a (dickkopf WNT signaling pathway inhibitor 3a)
- dmxl2 (Dmx like 2)
- dner (delta/notch like EGF repeat containing)
- draxina (dorsal inhibitory axon guidance protein a)
- elavl4 (ELAV like RNA binding protein 4)
- fez1 (fasciculation and elongation protein zeta 1 (zygin I))
- foxo6a (forkhead box O6 a)
- gabrb2a (gamma-aminobutyric acid type A receptor subunit beta2a)
- galr2b (galanin receptor 2b)
- gja1b (gap junction protein alpha 1b)
- gpr151 (G protein-coupled receptor 151)
- hsp70.3 (heat shock cognate 70-kd protein, tandem duplicate 3)
- hsp90aa1.2 (heat shock protein 90 alpha family class A member 1, tandem duplicate 2)
- kidins220b (kinase D interacting substrate 220b)
- kif1b (kinesin family member 1B)
- kif5aa (kinesin family member 5A, a)
- lft2 (lefty2)
- lingo1b (leucine rich repeat and Ig domain containing 1b)
- lmo4b (LIM domain only 4b)
- LOC100149700
- lurap1 (leucine rich adaptor protein 1)
- mapk8ip3 (mitogen-activated protein kinase 8 interacting protein 3)
- maptb (microtubule-associated protein tau b)
- mlc1 (modulator of VRAC current 1)
- msi2b (musashi RNA-binding protein 2b)
- ndrg4 (NDRG family member 4)
- neurod1 (neuronal differentiation 1)
- npas4a (neuronal PAS domain protein 4a)
- nrxn2a (neurexin 2a)
- nsfa (N-ethylmaleimide-sensitive factor a)
- ntrk3a (neurotrophic tyrosine kinase, receptor, type 3a)
- olfm1a (olfactomedin 1a)
- pank2 (pantothenate kinase 2)
- pth2 (parathyroid hormone 2)
- rac3b (Rac family small GTPase 3b)
- s100b (S100 calcium binding protein, beta (neural))
- scn8aa (sodium channel, voltage gated, type VIII, alpha subunit a)
- sema6a (sema domain, transmembrane domain (TM), and cytoplasmic domain, (semaphorin) 6A)
- sim1a (SIM bHLH transcription factor 1a)
- slc17a7a (solute carrier family 17 member 7a)
- slc1a2b (solute carrier family 1 member 2b)
- slc4a4a (solute carrier family 4 member 4a)
- slit2 (slit homolog 2 (Drosophila))
- snap25a (synaptosome associated protein 25a)
- sox32 (SRY-box transcription factor 32)
- sptan1 (spectrin alpha, non-erythrocytic 1)
- stmn4 (stathmin-like 4)
- synj1 (synaptojanin 1)
- tcf7l2 (transcription factor 7 like 2)
- vamp2 (vesicle-associated membrane protein 2)
- zbtb4 (zinc finger and BTB domain containing 4)
- zic1 (zic family member 1 (odd-paired homolog, Drosophila))
- zic2a (zic family member 2 (odd-paired homolog, Drosophila), a)
- zic3 (zic family member 3 heterotaxy 1 (odd-paired homolog, Drosophila))
- znf219 (zinc finger protein 219)
- znfl1 (zinc finger-like gene 1)
